# HCAR2

Organism: Homo sapiens
Source: miEAA, miRTarBase mature

microRNAs (11):
- hsa-miR-5582-5p
- hsa-miR-6832-3p
- hsa-miR-211-5p
- hsa-miR-33a-3p
- hsa-miR-623
- hsa-miR-2467-3p
- hsa-miR-4755-5p
- hsa-miR-204-5p
- hsa-miR-4446-5p
- hsa-miR-409-3p
- hsa-miR-5006-3p
